Organism: Homo sapiens
Source: DSigDB
Evidence: PubChem bioassay activity

Targets (4):
- AR (androgen receptor): Ratio Potency (uM) 15.9133 uM
- NR3C1 (nuclear receptor subfamily 3 group C member 1)
- AHR (aryl hydrocarbon receptor): AhR Potency (uM) 10.4614 uM; Potency 10.8707 uM; AhR Potency (uM) 25.9843 uM; Potency 27.0008 uM
- VDR (vitamin D receptor): Potency 44.6684 uM

Compound: PHENYLHYDRAZINE
